ZBTB7A (zinc finger and BTB domain containing 7A)
Homo sapiens, ChEA3, Enrichr query co-occurrence library

Content: the 300 genes that most often appear with the factor in gene lists submitted for enrichment analysis

Co-occurring genes (298):
NCOA3 NFIC NCOR2 BHLHE40 HHAT JUNB EGR1 JUN JUND PLEC TRAF3 PXDN AHNAK MIDN CDKN1A HOOK2 MYH9 MEF2D MKNK2 KLF13 TNRC18 MYC ACTB FOXO3 FOSL2
KLF6 CTDSP2 KDM6B LMNA ZFP36L1 FOS PDPK1 TRIM8 RREB1 GSE1 ITM2C ZFP36L2 DDIT4 IRF2BP2 ZFHX3 POLR1G ZMIZ1 CEBPB TCF7L1 FASN SRCAP NFIX RUNX1 ZBTB7B STAT3
RARA IRS2 CCND1 ARID1A PKN1 HMGA1 DUSP12 CIC ZFP36 BTG2 EFNA2 BCL9L MNT RXRA AHDC1 MRTFA NR3C1 MCL1 FOXK1 HOOK1 KLF4 RHOB NFIA SP1 GADD45B
SQSTM1 ZMYND8 SREBF1 DDR2 MELTF KHSRP BCL6 SMARCA4 AGO2 EEF2 KLF9 RNASE12 KLF3 ACTN1 LRIG1 TLE3 DUSP6 SOX4 ATXN1 NDRG1 YWHAZ TTYH3 SMAD3 DPYSL2 SH3PXD2A
CELSR1 GDF15 FOXP1 LDLR GNPDA1 BCL3 GATD3 YY1 BAZ2A PRKCSH PIP5K1C FSCN1 FEM1C ANKRD11 IER2 SOCS3 PTMA SMAD7 TXNIP MLF2 PKM STK11 SLC2A1 CUX1 DOT1L
GNAI2 BRD2 EFHD2 PGAP3 VEGFA UBC ARID3A PPP1R9B UBTF NOTCH1 HSPB1 SGK1 DNPEP PLPPR3 IGF1R AURKB IRF1 SREBF2 MYO1E LRRFIP1 PRNP PIM3 NR4A1 ETS1 ALDOA
ARID5B MLLT6 LASP1 ETF1 EP300 CBX4 HSP90AA1 SRRM2 ZYX SBNO2 CMIP THRA PIK3R1 RTN4 FLNB GNAS CACNA1A IRF2BPL NFE2L1 ABR KLF10 EPAS1 PRRC2A HIVEP2 CSNK1G2
PTBP1 SPEN FURIN ACTN4 EPHA2 JARID2 CCND2 TCF7L2 MARK2 BCL2L1 SLC38A2 KLF16 SP3 KMT2B PABPC1 MXI1 HSPA8 JUP TSC22D1 CIRBP NIBAN2 NFIB SLC7A5 C1D ZC3H4
PTP4A3 AFF1 ETS2 SEMA4B INF2 MAFK ID2 TOB2 TINAGL1 BCR NFKBIA BAIAP2 YBX1 ID3 YWHAG CHD3 IQSEC1 STAT1 VIM PRRC2B IER5 HNRNPU MRPS12 ARHGDIA MAX
BRD4 CHD7 MINK1 POLR2A NFATC1 ANK1 HIF1A NFAT5 NAPSA KMT2A FOXO1 MBNL1 PITRM1 PPARD DLGAP4 HIPK2 AGRN MARCKS ID1 WNK1 DLEC1 CXXC5 PLXNB2 HSP90AB1 FTH1
MAZ PIEZO1 CD44 WASF2 SDC4 SMIM29 CREBBP HDAC4 SOX9 MALAT1 CHD4 KLF2 TNRC6B DAB2IP ULK1 MTCH1 RERE RCC2 CEBPD GRN NFE2L2 PIGU TRIB1 ATP1A1 HSPG2
ATF3 NR2F2 ATF4 APP EHD1 MYO18A SPTBN1 ARHGEF2 HDGF TLE5 LARP1 LIMA1 KDM2A CITED2 ANXA2 SMARCA2 ATP2A2 RORA PCBP1 PML NACC2 CHD6 PRR12
